isoprenoid biosynthetic process
Escherichia coli K-12, Gene Ontology annotations

The chemical reactions and pathways resulting in the formation of an isoprenoid compound, isoprene (2-methylbuta-1,3-diene) or compounds containing or derived from linked isoprene (3-methyl-2-butenylene) residues.

Identifier: GO:0008299
Synonyms: isoprenoid anabolism; isoprenoid biosynthesis; isoprenoid formation; isoprenoid synthesis
Parent terms: is a isoprenoid metabolic process; is a lipid biosynthetic process
Child terms with annotated genes: isopentenyl diphosphate biosynthetic process (7); polyprenol biosynthetic process (2); terpenoid biosynthetic process (8)
Aspect: biological process
Evidence codes: IBA biological aspect of ancestor; IEA electronic annotation; IMP mutant phenotype

Genes annotated directly (4):
- ispB (all-trans-octaprenyl-diphosphate synthase): involved in, IEA; IBA
- idi (isopentenyl-diphosphate Delta-isomerase): acts upstream of or within, IMP PMID:2661529 | involved in, IEA
- elbB (low activity glyoxalase ElbB): acts upstream of or within, IMP PMID:9603997
- dxs (1-deoxy-D-xylulose-5-phosphate synthase): acts upstream of or within, IMP PMID:11115399

Genes annotated directly: involved in, IEA (4):
- dxr (1-deoxy-D-xylulose 5-phosphate reductoisomerase)
- ispA (geranyl diphosphate/farnesyl diphosphate synthase)
- ispD (2-C-methyl-D-erythritol 4-phosphate cytidylyltransferase)
- ispG ((E)-4-hydroxy-3-methylbut-2-enyl-diphosphate synthase (flavodoxin))

Further genes annotated to more specific terms (6):
arnC, arnD, ispE, ispF, ispH, ispU
